# NAD+-histone H2BE35 glutamate ADP-ribosyltransferase activity (GO:0140822)

Organism: Mus musculus
Source: miEAA, GO Annotations indirect mature

microRNAs (1):
mmu-miR-7a-5p
